response to high light intensity
Canis lupus familiaris, Gene Ontology annotations

Any process that results in a change in state or activity of a cell or an organism (in terms of movement, secretion, enzyme production, gene expression, etc.) as a result of a high light intensity stimulus.

Identifier: GO:0009644
Parent terms: is a response to light intensity
Child terms with annotated genes: cellular response to high light intensity (1)
Aspect: biological process
Evidence codes: IEA electronic annotation

Genes annotated directly (1):
- SCN11A (sodium voltage-gated channel alpha subunit 11): involved in, IEA

Further genes annotated to more specific terms (1):
SLC24A4
